# heterotrimeric G-protein complex

Organism: Homo sapiens
Source: Gene Ontology annotations
Aspect: cellular component
Evidence codes: IBA biological aspect of ancestor; IDA direct assay; IEA electronic annotation; IPI physical interaction; ISS sequence or structural similarity; NAS non-traceable author statement; TAS traceable author statement

Any of a family of heterotrimeric GTP-binding and hydrolyzing proteins; they belong to a superfamily of GTPases that includes monomeric proteins such as EF-Tu and RAS. Heterotrimeric G-proteins consist of three subunits; the alpha subunit contains the guanine nucleotide binding site and possesses GTPase activity; the beta and gamma subunits are tightly associated and function as a beta-gamma heterodimer; extrinsic plasma membrane proteins (cytoplasmic face) that function as a complex to transduce signals from G protein-coupled receptors to an effector protein.

Genes annotated directly (12):
- GPR88 (G protein-coupled receptor 88): part of, IPI PMID:35501348
- GNA14 (G protein subunit alpha 14): part of, TAS PMID:1946421; IBA
- GNG2 (G protein subunit gamma 2): part of, IDA PMID:29925951; IDA PMID:33762731; IDA PMID:34239069; IEA; 2 more
- GNAS (GNAS complex locus): part of, TAS PMID:9159128; ISS; IBA
- GNGT2 (G protein subunit gamma transducin 2): part of, IDA PMID:10570481; NAS PMID:9286705; IEA; IBA
- GNA15 (G protein subunit alpha 15): part of, NAS PMID:10571060
- GNB1 (G protein subunit beta 1): part of, IDA PMID:1543505; IDA PMID:29925951; IDA PMID:33762731; IDA PMID:34239069; 3 more
- GNGT1 (G protein subunit gamma transducin 1): part of, IPI PMID:35501348; IEA; IBA
- GNG5 (G protein subunit gamma 5): part of, NAS PMID:9790912; IEA; IBA
- GNAT2 (G protein subunit alpha transducin 2): part of, NAS PMID:1936270; NAS PMID:2534964; IBA
- GNAI1 (G protein subunit alpha i1): part of, TAS PMID:3110783; IDA PMID:33762731; IDA PMID:34239069; IPI PMID:35501348; 1 more
- GNAO1 (G protein subunit alpha o1): part of, IDA PMID:29925951; IBA

Genes annotated directly: part of, IEA; IBA (10):
GNG10 GNG11 GNG12 GNG13 GNG14 GNG3 GNG4 GNG5B GNG7 GNG8

Genes annotated directly: part of, IBA; IEA (4):
GNAT1 GNAT3 GNB3 GNB4

Genes annotated directly: part of, IBA (10):
- GNA11 (G protein subunit alpha 11)
- GNA12 (G protein subunit alpha 12)
- GNA13 (G protein subunit alpha 13)
- GNAI2 (G protein subunit alpha i2)
- GNAI3 (G protein subunit alpha i3)
- GNAL (G protein subunit alpha L)
- GNAQ (G protein subunit alpha q)
- GNAZ (G protein subunit alpha z)
- GNB2 (G protein subunit beta 2)
- GNB5 (G protein subunit beta 5)

Identifier: GO:0005834
Parent terms: is a plasma membrane protein complex; is a GTPase complex; part of extrinsic component of cytoplasmic side of plasma membrane
